CEBPB (CCAAT enhancer binding protein beta)
Homo sapiens, ChEA3 tissue library, innate immunity

Content: genes co-expressed with the factor in samples of this tissue

Co-expressed genes (300):
MAFK, ARL8A, TLNRD1, TNIP2, NINJ1, SRC, PLAUR, VAV1, TOM1, TPRA1, SPHK1, AMPD3, METRNL, MSC, MMP19, GLA, MAP2K3, MSANTD3, RIOX1, YRDC, SMOX, AIFM2, NFKBIB, ARHGEF10L, RAB35,
PLEKHM2, STX4, KCNN4, CANT1, IER3, EIF1B, DTX2, WI2-1896O14.1, SLC2A6, WTAP, CHMP4B, TMEM115, PDE4DIP, MAPK13, SDF4, DVL1, PPIF, ELL2, ZFYVE28, SLC39A13, RALA, SCARF1, SLCO4A1, ZNF598, HGS,
SBNO2, ADORA2A, ADRM1, SMS, SMIM3, AC010980.2, RHEB, FTH1, RABGEF1, GPR68, AP5Z1, ZNF513, NFKB2, TNFRSF1B, ZNF787, PLK3, EMD, C8orf76, COXFA4L3, SLC43A3, PRKAG2, GSDME, IKBKG, ATOSB, SEMA6B,
VPS37C, DRAM1, RILPL2, ABCC1, ARL8B, MED15, HPS6, BCL3, NCS1, AGAP3, TICAM1, KCMF1, SLC43A2, FLVCR2, GNPTG, PILRA, SQOR, IL4R, NFKBIE, TTC4, ICAM1, IRAK2, RELB, DNAJB5, PBX4,
MOB2, KEAP1, TNIP1, PNP, PEDS1, SNX9, PIM3, CEP170B, C1orf122, LACTB, FTL, ANKLE2, SPNS1, KMO, EMP3, PDE4A, RNF185, EHD1, ETS2, EFHD2, MAP7D1, MOB3C, UBE2J2, PTGR1, GPAT4,
ZBTB17, UXS1, GRINA, PPP3CC, RILP, CHST7, COQ10B, MAD2L1BP, TESK1, OSGIN1, SLC16A10, SERPINB8, ABCD1, SCAF1, ATP6V1H, MMP24OS, CC2D1B, GNA15, OGFR, METTL1, SLC52A2, HS3ST3B1, IRAK1, RP11-465B22.3, MICALL1,
ABHD16B, INSIG1, SOD2, MPDU1, TLR2, SERTAD1, SGPP2, RRP1, E4F1, KIFC3, SCN1B, STK40, ANPEP, WBP2, C2orf76, RUSC2, GPR137B, PHRF1, LITAF, ATG4D, PITPNA, TJP2, SLC10A3, ARFGAP3, UBE2D1,
SMG9, TMEM138, DNAJC25-GNG10, AP5B1, TMEM51, UPP1, PSMC1, PLEKHO1, GGN, CPTP, PPP2R2D, SLC11A2, ELL, PHAF1, GSTO1, PBDC1, CCL3, PDSS1, ACSL5, DOHH, ACSL1, PIK3R5, MCRIP2, KANK1, CD44,
FKRP, LEMD2, EPOP, NPC2, RHBDD3, NFE2L2, RP11-626A5.2, CTU1, TRAF3, TNFRSF12A, PLEKHM1, GPR84, YBX3, DNAJB12, OLR1, MUL1, LMF2, FERMT3, GMEB2, RP1-228P16.1, HLX, CTSZ, ANXA5, USP12, PPP1R12C,
TMEM185B, RP11-443P15.2, IPPK, INPP1, CD63, EIF1, RNF175, PTGER2, MB21D2, VPS18, E2F6, RELA, LRP12, PTPN1, R3HDM4, CTDP1, PPP4C, SLC4A2, NAA60, CHST2, LAMB3, CCR5, ZC3H12A, TMEM259, CXCL3,
PIM1, COL23A1, FPGS, MAFG, CH507-9B2.9, ATP6V1F, PDRG1, UBAP1, SLC49A3, TGIF1, TRMT5, PDGFB, PSMA6, CXCL8, SLC41A2, FBXL12, CHMP1A, GRAMD1A, NRIP3, STX3, ATAD3B, C11orf68, TSPAN4, B4GALT1, VMA12,
GPATCH3, UBE2D2, SMAD7, RHBDF2, ZGPAT, PSEN1, IGHMBP2, PSTPIP2, PFKFB3, FAM107B, SLC15A3, ORAI1, SAP30BP, EMC10, DOLK, ECM1, TDP2, SQSTM1, TRIP10, CCL4, MANBAL, SUSD6, A4GALT, MCTP1, FIZ1
